Organism: Homo sapiens
Source: Harmonizome dataset DISEASES Text-mining Gene-Disease Association Evidence Scores
Set type: disease
Association: gene-disease associations from automated text-mining of biomedical literature
Measurement: association by text-mining

Genes (175):
MYOC, PTGFR, POU4F1, ZNF343, OPN4, GPR158, NARF, PEX19, OPTN, CA2, SOX30, GATAD1, RABGAP1, MARK1, LMX1B, NR3C1, SRSF3, AADAT, POU4F2, PER2, KYAT1, PDIA5, NLRP4, AIF1, LINGO1,
GAS1, PSD3, LIMK2, RTN4, RPIA, GHSR, BDNF, WDR36, MS4A3, CYP1B1, TSPO, SRSF9, PGF, NGB, ATP10A, NGF, FKBP5, DTNA, CA6, POU4F3, HSD11B1, CNTF, FOXC1, GFAP, RGCC,
PRELP, SEMA6A, PTGER2, SRSF5, AQP4, TGFB2, TNFRSF19, SLCO2A1, CNOT2, BCL2L11, USE1, GIN1, PER1, SYCN, FKBP4, AKR7A3, CA5A, CRYAA, KCNMA1, CDH4, BIRC6, ADORA1, PRSS21, EYS, KLHL2,
SENP1, OLFM4, OPCML, SAG, ANGPTL7, ADORA2B, ADCY10, FBXW2, C1QB, CD200R1, CASP3, BSN, NTM, GRIA3, SPRED1, TDP1, SMTNL1, ADRB1, SOAT1, ADCY8, HINT1, SERPINF1, SLC17A6, SLC50A1, NKX6-2,
CA14, SCNN1B, EPHB3, TAF8, TMTC1, SCAI, OMG, CDH5, CA13, MRAP, HSD11B2, GRIA4, CAST, ITGAM, CRYBB2, AP2M1, JUN, FN1, EHF, GNAS, VEGFA, SYP, TRIM37, BTNL2, GHRL,
CYCS, ASNS, PYCR1, SPSB1, ERG, FZD1, DHDH, PBK, RLBP1, SCNN1A, FOS, PTGER4, HPN, ROCK2, KCNJ10, HSD17B1, CD80, LARGE1, EPHB2, SCNN1G, NAA50, FES, GRIA2, ARSB, GSTM3,
CA12, CA7, CA5B, CA1, OCLN, OCA2, NGFR, OR10K1, MARK3, RPTOR, SNCG, CRYGS, CD200, RCVRN, WARS1, ROCK1P1, GDF5, IGLV2-14, HSPA5, CASP8, AKT1, RTN4R, CYP11B1, SLC6A1, CALCR

Gene set: ocular hypertension
